Organism: Mus musculus
Source: Enrichr library ENCODE Histone Modifications 2015 (part 1 of 2)
Set type: genes marked by a histone modification in a cell type, from ChIP-seq
Resource: http://genome.ucsc.edu/ENCODE/downloads.html

Genes (3190):
0610040B10Rik, 1110006O24Rik, 1110059G10Rik, 1110065P20Rik, 1500012K07Rik, 1700003M07Rik, 1700012B09Rik, 1700016H13Rik, 1700020N01Rik, 1700025G04Rik, 1700026F02Rik, 1700028D13Rik, 1700028E10Rik, 1700030J22Rik, 1700034H15Rik, 1700051A21Rik, 1700065D16Rik, 1700066M21Rik, 1700084E18Rik, 1700102P08Rik, 1700113A16Rik, 1700125G02Rik, 1810030O07Rik, 1810034E14Rik, 1810044D09Rik,
2210408F21Rik, 2300009A05Rik, 2310022A10Rik, 2310034G01Rik, 2310057M21Rik, 2310061I04Rik, 2310069G16Rik, 2410002F23Rik, 2410137M14Rik, 2510009E07Rik, 2610206C17Rik, 2610306M01Rik, 2610507I01Rik, 2700099C18Rik, 2810025M15Rik, 2810454H06Rik, 2900041M22Rik, 2900076A07Rik, 3110021A11Rik, 3110070M22Rik, 3300002I08Rik, 4732416N19Rik, 4833439L19Rik, 4921536K21Rik, 4930413G21Rik,
4930425O10Rik, 4930511A02Rik, 4930520O04Rik, 4930523C07Rik, 4930525G20Rik, 4930528A17Rik, 4930544D05Rik, 4930555B11Rik, 4930556M19Rik, 4930570G19Rik, 4930581F22Rik, 4931419H13Rik, 4933427D06Rik, 5730409E04Rik, 5830454E08Rik, 6330418K02Rik, 6430548M08Rik, 6430571L13Rik, 8430429K09Rik, 9330133O14Rik, 9330151L19Rik, 9330159M07Rik, 9430015G10Rik, 9430038I01Rik, 9430091E24Rik,
9530027J09Rik, 9530080O11Rik, A730056A06Rik, A830018L16Rik, A930011G23Rik, A930024E05Rik, AA543186, Aak1, Aasdh, Aasdhppt, Aass, Aatf, Abat, Abca4, Abca5, Abca8b, Abcb4, Abcc10, Abcc5, Abcc6, Abcd2, Abcd4, Abcg2, Abcg3, Abhd1,
Abhd17b, Abhd2, Abhd8, Ablim2, Abtb2, Acad12, Acap3, Acat1, Accs, Acer2, Ache, Acot12, Acot4, Acot7, Acot8, Acox1, Acox3, Acp1, Acp2, Acsf2, Actr2, Actr3b, Acy1, Acyp2, Ada,
Adad1, Adamts10, Adamtsl1, Adamtsl4, Adamtsl5, Adarb2, Adcy5, Adgb, Adgra1, Adgrg1, Adgrg2, Adgrg6, Adgrl4, Adgrv1, Adh5, Adissp, Adk, Adprm, Adra1b, Adra1d, Adra2b, Adrb2, Adss1, Aebp2, AF529169,
Afap1l1, Aftph, Agl, Ago3, Agpat3, Ahi1, Ahsa1, Ahsa2, AI118078, AI197445, AI429214, AI467606, AI597479, Aifm1, Aifm3, Aim2, Aimp1, Airim, AK129341, Akap5, Akap8, Akip1, Akr1b8, Akt1, Alcam,
Aldh1a3, Aldh3a2, Alg10, Alg8, Alkal1, Alkbh3, Alkbh7, Alox12b, Alox15, Als2, Als2cl, Altre, Amacr, Amigo1, Amn1, Anapc10, Anapc15, Anapc16, Anapc2, Anapc5, Ank, Ankhd1, Ankib1, Ankle1, Ankmy1,
Ankrd12, Ankrd13b, Ankrd13c, Ankrd26, Ankrd28, Ankrd34a, Ankrd35, Ankrd37, Ankrd40, Ankrd42, Ankrd50, Ankrd52, Ankrd54, Ankrd60, Anks3, Anks6, Ano1, Ano2, Ano5, Ano6, Ano9, Ap1b1, Ap1m1, Ap1s2, Ap2s1,
Ap3b1, Ap3m1, Ap3s1, Ap3s2, Ap4b1, Ap5b1, Apaf1, Apba1, Apbb1ip, Apbb3, Apeh, Apex1, Apex2, Apip, Aplf, Aplp2, Apmap, Appl2, Arap2, Arap3, Arcn1, Areg, Arfgap1, Arfgap3, Arfgef1,
Arfgef3, Arfip1, Arfip2, Arfrp1, Arhgap17, Arhgap31, Arhgef12, Arhgef16, Arhgef28, Arid1a, Arid4b, Arl1, Arl16, Arl2, Arl3, Arl6, Arl5b, Arln, Armc1, Armc10, Armc2, Armc3, Armc9, Armh1, Arnt2,
Arpc4, Arpc5l, Arpin, Arrb1, Arrb2, Arrdc1, Arsk, Dok1, Art5, Asb1, Ascl1, Ascl4, Asf1b, Asic1, Bnc1, Asic4, Asphd1, Atcayos, Atf6b, Atg10, Atg101, Atg13, Atg3, Atg4d, Atg5,
Atm, Atoh1, Atp11c, Atp13a3, Atp2a3, Atp2b1, Atp6v0a1, Atp6v0a2, Atp6v0e2, Atp6v1c2, Atp8a2, Atp8b3, Atp8b5, Atraid, Atrip, Atrnl1, Rad54l, Atxn7l1, AU040320, AU041133, AW146154, AW554918, Axl, AY074887, B330016D10Rik,
B3galnt2, B3GNT1, B4galt7, B930059L03Rik, Bace2, Bad, Bag1, Bahcc1, Bahd1, Baiap2, Bambi, Batf3, Bbs10, Bbs12, Bbs5, BC003965, BC005537, BC016579, BC018507, BC020402, BC023829, BC026590, BC028528, BC031181, BC037034,
BC037704, BC051226, BC051628, BC052040, BC055111, BC055324, BC096441, Bcam, Bcap29, Bcas3, Bccip, Bcl2, Bcl2l2, Bcl6b, Bco2, Bend5, Bhlhe40, Bhmt2, Bicd2, Bik, Birc5, Birc6, Birc7, Blvra, Blzf1,
Bmp2k, Bmp8b, Bmpr1a, Bnc2, Bnipl, Bod1, Bod1l, Bola1, Boll, Bora, Bpgm, Bpi, Brca2, Brcc3, Brd4, Brd9, Brf1, Brix1, Brms1, Brwd1, Bsdc1, Bspry, Btbd19, Btbd8, Btbd9,
Btd, Bysl, Bzw2, C1d, C1ql3, C1qtnf2, C1qtnf4, C530005A16Rik, C9orf72, Ca12, Ca13, Ca8, Cabin1, Cabyr, Cacng1, Cacng5, Cacng6, Cadm4, Cadps2, Calb2, Calr3, Calu, Camk1, Camkk1, Caml,
Capn5, Capn7, Card10, Carm1, Carmil1, Carmil3, Cartpt, Casd1, Castor2, Cav1, Cav2, Cblc, Cbx3, Cbx7, Ccar1, Ccbe1, Ccdc107, Ccdc116, Ccdc124, Ccdc127, Ccdc134, Ccdc137, Ccdc138, Ccdc149, Ccdc15,
Ccdc152, Ccdc169, Ccdc174, Ccdc40, Ccdc51, Ccdc57, Ccdc61, Ccdc62, Ccdc66, Ccdc68, Ccdc73, Ccdc74a, Ccdc77, Ccdc83, Cchcr1, Cckbr, Ccl27a, Ccnb1ip1, Ccnc, Ccnd3, Ccne1, Ccne2, Ccnt2, Ccpg1, Ccs,
Ccz1, Cd1d1, Cd274, Cd2bp2, Cd38, Cd3e, Cd46, Cd47, Cd55, Cd99l2, Cda, Cdc14a, Cdc14b, Cdc20, Cdc25b, Cdc25c, Cdc42ep3, Cdca3, Cdca7l, Cdca8, Cdh18, Cdh22, Cdh24, Cdhr1, Cdip1,
Cdk10, Cdk11b, Cdk14, Cdk19, Cdk20, Cdk2ap2, Cdk3, Cdk5rap1, Cdk5rap2, Cdk9, Cdkl3, Cdkl5, Cdkn2aip, Cdpf1, Cebpa, Cebpz, Cecr2, Cenatac, Cenpi, Cenpk, Cenpo, Cenpu, Cep112, Cep120, Cep128,
Cep192, Cep20, Cep350, Cep63, Cep68, Cep70, Cep83, Cept1, Cerkl, Cerox1, Cert1, Cetn3, Cfap100, Cfap119, Cfap144, Cfap298, Cfap299, Cfap410, Cfap418, Cfap45, Cfap47, Cfap52, Cfap65, Cfap68, Cfap91,
Cflar, Cftr, Cgn, Cgref1, Cgrrf1, Ch25h, Chac1, Chac2, Chchd4, Chd6, Chd9, Chdh, Chek1, Chek2, Chga, Chid1, Chmp1a, Chmp6, Chn2, Chrd, Chrna4, Chrnb1, Chuk, Ciapin1, Cidea,
Cimip1, Cinp, Cip2a, Cirsr, Cisd1, Ckap2l, Cldn11, Cldn34c1, Clec2l, Clip3, Cln6, Clock, Clptm1, Clptm1l, Clstn3, Clta, Cltb, Cltc, Cmklr1, Cmklr2, Cmtm3, Cmtm6, Cmtr2, Cnbd2, Cnih2,
Cnn2, Cnnm3, Cnnm4, Cnot2, Cnot4, Cnot6, Cnot8, Cnppd1, Cnpy4, Cntn2, Cntn4, Cntn5, Cntrl, Coa3, Coa4, Coa5, Coa6, Coa7, Coasy, Cobll1, Cog5, Cog7, Col11a1, Col12a1, Col14a1,
Col16a1, Col1a2, Col4a1, Col4a2, Col6a2, Col7a1, Col8a2, Commd10, Commd5, Commd6, Copb2, Cope, Copg2, Cops7a, Coq10b, Coq6, Coro1a, Cox15, Cox18, Cox4i2, Cox7a1, Cox8c, Coxfa4, Cpap, Cplane1,
Cplx1, Cpm, Cpne2, Cpne8, Cpsf3, Cpsf4, Cracdl, Cramp1, Crb2, Creld2, Crhr1, Crispld2, Crocc, Crot, Crtac1, Crtc1, Cryba2, Crygc, Cryl1, Cryzl1, Csgalnact1, Csk, Csmd1, Csnk2b, Cspg4,
Cstad, Cstf2, Cstf3, Ctdp1, Ctnna1, Ctnna2, Ctsl, Ctu2, Ctxnd1, Cul9, Cuta, Cutc, Cx3cl1, Cxcl1, Cxcl2, Cxcl3, Cxxc1, Cyb561, Cyb5r2, Cybrd1, Ahrr, Cyp27a1, Cyp2r1, Cyp2s1, Cyp4f17,
Cyp4f39, Cyp4v3, Cyp4x1, Cyp7b1, Cyren, Czib, D030028A08Rik, D130017N08Rik, D130043K22Rik, D16Ertd472e, D17H6S53E, D230030E09Rik, D430041D05Rik, D630041G03Rik, Dab2ip, Dach2, Dand5, Daw1, Dazap2, Dbf4, Dbi, Dbnl, Dbr1, Dcaf13, Dcaf4,
Dchs1, Dclre1b, Dcph1, Dcun1d3, Dcun1d5, Ddb2, Ddhd2, Ddit4l, Ddost, Ddx28, Ddx31, Ddx50, Ddx51, Ddx55, Ddx59, Decr2, Degs2, Dennd1b, Dennd6b, Depdc5, Depdc7, Deup1, Dffb, Dgat2, Dgka,
Dgki, Dglucy, Dhdds, Dhrs11, Dhrs13, Dhx30, Dhx34, Dhx38, Diaph3, Dicer1, Dipk1a, Dipk1b, Dipk1c, Diras1, Dis3, Dis3l2, Disc1, Dkkl1, Dlec1, Dlg4, Dll1, Dll3, Dll4, Dlx3, Dmac2,
Dmc1, Dmrta2, Dmtf1, Dna2, Dnaaf5, Dnaaf8, Dnah7a, Dnai2, Dnai4, Dnaja2, Dnaja3, Dnaja4, Dnajb11, Dnajb14, Dnajc14, Dnajc16, Dnajc17, Dnase1l1, Dnlz, Dnmbp, Dock2, Dock8, Dok7, Donson, Dpf2,
Dph5, Dpp10, Dpp7, Dpp9, Dppa5a, Dram1, Drc1, Drgx, Drosha, Dsc3, Dscc1, Dst, Dtl, Dtx3, Dtx3l, Duoxa2, Dus2, Dus4l, DUSP13, Dusp14, Dusp15, Dusp19, Dusp22, Dusp23, Dusp4,
Dusp7, Dusp8, Dxo, Dydc1, Dync2h1, Dync2i1, Dyrk1a, Dyrk2, Dyrk3, Dysf, E030030I06Rik, E030044B06Rik, E130006D01Rik, E130102H24Rik, E130308A19Rik, E230025N22Rik, E530011L22Rik, Eaf1, Eapp, Ebf4, Ebpl, Ecd, Ece1, Echdc3, Eci2,
Eci3, Ecsit, Edar, Edf1, Edn2, Eea1, Efcab7, Efhc1, Efhd2, Efnb1, Efnb3, Eftud2, Egfem1, Egr3, Ehhadh, Eif1a, Eif1ad, Eif2a, Eif2ak1, Eif2b1, Eif2b4, Eif3b, Eif4e3, Ell3, Elmo2,
Elmo3, Elmod2, Elmod3, Elovl1, Elovl2, Elovl3, Elp1, Elp4, Elp6, Emc10, Emc3, Emg1, Emid1, Emilin2, Eml3, Endov, Eno4, Entpd3, Eola1, Ep300, Epb41l1, Epc1, Epha1, Epha10, Epha3,
Epha6, Ephb2, Ephx1, Ephx3, Ephx4, Epm2aip1, Eps8l2, Epo, Eral1, Erap1, Erc1, Ercc3, Ereg, Ergic1, Eri2, Eri3, Erich1, Erlec1, Ero1b, Erp44, Errfi1, Esd, Esf1, Espn, Esyt2,
Etfdh, Ethe1, Etohd2, Ets1, Etv6, Evpl, Exo5, Exoc3, Exoc3l4, Exoc7, Exoc8, Exosc1, Exosc5, Exosc8, Extl2, Extl3, F630042J09Rik, F730043M19Rik, Fa2h, Faap24, Fabp3, Fads2, Fam110c, Fam114a1, Fam114a2,
Fam124a, Fam131c, Fam13c, Fam149b, Fam151b, Fam167a, Fam171b, Fam184a, Fam184b, Fam186a, Fam20b, Fam221a, Fam76a, Fam78a, Fam78b, Fanca, Fancd2, Fancf, Fancg, Far1, Far2, Farp2, Farsb, Fas, Fau,
Fbln5, Fbxl12os, Fbxl16, Fbxl20, Fbxl6, Fbxl8, Fbxo16, Fbxo17, Fbxo30, Fbxo31, Fbxo32, Fbxo38, Fbxo39, Fbxo4, Fbxo43, Fbxo44, Fbxo47, Fbxo8, Fbxw2, Fchsd1, Fdxacb1, Fen1, Fes, Fgd6, Fgf12,
Fgf15, Fgf2, Fgf5, Fgfr1op2, Fgg, Fggy, Fgl2, Fhl1, Fibp, Ficd, Fig4, Fign, Fignl1, Fkbp10, Fkbp14, Fkbp15, Fkbp1b, Fkbp6, Fkbp7, Fkbpl, Fkrp, Flad1, Flvcr2, Flywch2, Fmnl1,
Fmo5, Fn3k, Fnbp1l, Fndc3a, Fndc5, Fnta, Foxa1, Foxf2, Foxj2, Foxo6, Foxr2, Fpgt, Fra10ac1, Frem1, Frem2, Frmd3, Frmd6, Frmpd1, Frs2, Frs3, Frzb, Fsd1l, Fstl1, Fthl17f, Fto,
Ftsj1, Fuz, Fv1, Fzd10, Fzd10os, Fzd4, G6pc3, G6pdx, Gab3, Gabarap, Gabpa, Gabpb2, Gabra2, Gabrd, Gabre, Gabrp, Gadd45gip1, Gal, Gal3st4, Galnt6, Galnt9, Gan, Ganab, Gapdh, Garem1,
Garin5b, Gask1a, Gata3un, Gata4, Gatd1, Gatm, Gba2, Gbf1, Gcc2, Gcgr, Gchfr, Gcn1, Rgs16, Gdf10, Gdf5, Gdpd5, Gdpgp1, Gem, Gemin8, Gfm2, Gfpt1, Gfra2, Gga1, Gga3, Ggct,
Ggcx, Ggh, Ggnbp1, Gipc3, Git1, Gjb5, Gjd2, Gjd2os, Gk5, Gkap1, Gla, Glb1l2, Gli3, Glmn, Glod4, Glp1r, Glt28d2, Glyr1, Cycs, Gm10190, Gm10421, Gm10638, Gm10778, Gm11627, Gm12359,
Gm13032, Gm13238, Gm14164, Gm14204, Gm15455, Gm16023, Gm16062, Gm16386, Gm16861, Gm16894, Gm17762, Gm19345, Gm19466, Gm1976, Gm20324, Gm20554, Gm2518, Gm266, Gm4371, Gm4532, Gm4961, Gm5087, Gm5475, Gm5617, Gm6787,
Gm973, Gm9776, Gm9895, Gm9899, Gm9926, Gmds, Gna11, Gnai1, Gnao1, Gnb4, Gng8, Gnl1, Golga1, Golga7, Golm2, Golph3l, Golt1b, Gosr2, Got1, Gpank1, Gpat3, Gpatch11, Gpatch3, Gpn2, Gpr101,
Gpr146, Gpr153, Gpr156, Gpr162, Gpr176, Gpr19, Gpr3, Gpr37l1, Gpr6, Gpr83, Gprasp3, Gprin1, Gprin3, Gps1, Gramd1b, Gramd2b, Grb14, Grb2, Greb1, Grhl1, Gria2, Grid1, Grid2, Grik2, Grin1os,
Grin2d, Grip2, Gripap1, Grn, Grpel1, Gsap, Gsdme, Gse1, Gsk3a, Gstm3, Gstm4, Gsto2, Gstp1, Gstp2, Gt(ROSA)26Sor, Gtf2a1l, Gtf2e1, Gtf2h3, Gtf2h5, Gtf3c4, Gtpbp2, Gulo, Gzf1, H2ac7, H2bc1,
H2bc15, H2bc18, H2bc27, H3c11, H3c7, H4c14, H4c9, Hacd4, Hadhb, Hapstr2, Hars1, Hars2, Haus3, Hck, Ppox, Hdac10, Hdhd2, Hdhd3, Hdhd5, Heatr5b, Hebp2, Hectd1, Hectd2, Hells, Helq,
Helz2, Herc1, Herc2, Hexd, Hey1, Hid1, Higd2a, Hint2, Hint3, Hip1, Hivep2, Hlx, Hmcn1, Hmg20b, Hmga1, Hmga1b, Hmgcll1, Hnf1a, Hoatz, Hoga1, Homer1, Homer2, Homer3, Homez, Hook3,
Hopx, Hoxa11, Hoxa2, Hoxa4, Hoxb13, Hoxb7, Hoxd10, Hoxd3os1, Hpn, Hpse, Hrh3, Hrk, Hs2st1, Hs3st1, Hs3st4, Hs3st6, Hs6st3, Hsd17b7, Hsf1, Hspa12b, Htatsf1, Htr3a, Htr7, Htra2, Hunk,
Hycc2, Hyls1, Dap, Icosl, Idh3g, Ids, Ier2, Ifit2, Ifnar1, Ifnlr1, Ift172, Ift22, Ift38, Ift57, Ift70a1, Ift74, Ift88, Igbp1, Igf2bp1, Igfbp3, Igfbp4, Igfbpl1, Ighmbp2, Igsf9, Ik,
Ikbkb, Ikbkg, Ikzf2, Ikzf5, Il11ra1, Il17rc, Il1rap, Il20ra, Il27ra, Il4ra, Ilk, Immp1l, Immt, Inf2, Ing4, Ing5, Inka1, Ino80, Ino80b, Inpp5a, Inpp5b, Insc, Insrr, Ints11, Ints13,
Ipmk, Ippk, Iqce, Iqck, Iqgap3, Irag2, Irak1bp1, Irak4, Irs4, Isg20l2, Ism1, Isoc2b, Isy1, Itga1, Itga2, Itga7, Itih5, Itpa, Itpr3, Itprip, Izumo2, Jade2, Jak2, Jmjd4, Jmjd6,
Josd2, Kank1, Katnb1, Kbtbd12, Kbtbd6, Kbtbd7, Kbtbd8, Kcnc2, Kcnd3os, Kcnh3, Kcnh6, Kcnh7, Elk1, Kcnip2, Kcnj10, Kcnj3, Kcnk10, Kcnk15, Kcnma1, Kcnn1, Kcnn4, Kcnq1, Kcns1, Kcnt1, Kctd16,
Kctd2, Kctd20, Kctd21, Kctd7, Kdm2b, Kdm2a, Kdm4d, Kdm8, Kdr, Khdrbs2, Kif13a, Kif15, Kif20a, Kif24, Kif26b, Kif2a, Kif4, Kif6, Kifc3, Kiss1r, Sco1, Klc3, Klf11, Klf16, Klhdc10,
Klhdc9, Klhl12, Klhl15, Klhl17, Klhl18, Klhl2, Klhl26, Klhl34, Klhl5, Kmt2b, Kmt2c, Kmt5a, Kptn, Kremen1, Krit1, Krt72, Krt83, Ky, Kyat3, L1cam, L3mbtl1, L3mbtl4, Lacc1, Lag3, Lama3,
Lamb2, Lamtor3, Laptm5, Large2, Larp6, Larp7, Lats1, Lbx1, Lbx2, Lclat1, Ldah, Ldhal6b, Ldoc1, Lekr1, Leng8, Leprot, Leprotl1, Letm1, Letm2, Letmd1, Lfng, Lgi3, Lgr6, Lhcgr, Lhfpl4,
Lhfpl5, Lhpp, Lhx1, Lhx3, Lhx4, Liat1, Limd1, Limd2, Limk1, Lin52, Lingo3, Llgl1, Lmbr1, Lmbr1l, Lmbrd2, Lmcd1, Lmo7, Lmod1, Lmtk3, Lnpep, Lonp1, Loxl2, Loxl4, Lpar1, Lpar2,
Lpar5, Lpcat3, Lppos, Lrba, Lrig1, Lrmda, Lrp1, Lrp12, Lrr1, Lrrc3, Lrrc36, Lrrc41, Lrrc42, Lrrc49, Lrrc61, Lrrc63, Lrrc73, Lrrc8a, Lrrc8b, Lrrc8c, Lrrd1, Lrrk2, Lrwd1, Lsamp, Lsg1,
Lsm14a, Lsm3, Lsm7, Lsr, Lss, Lta, Ltbr, Luc7l2, Lypd1, Lypd6, Lypd6b, Lyrm2, Lyrm7os, Lysmd4, Lztfl1, Lztr1, Mab21l3, Macf1, Maco1, Mad2l2, Madd, Bap1, Magt1, Malt1, Manba,
Manbal, Maneal, Mansc1, Mansc4, Maob, Map1a, Map2, Map2k3os, Map2k5, Map2k6, Map2k7, Map3k11, Map3k5, Map4k2, Map7d1, Map9, Mapk11, Mapk15, Mapk7, Mapk9, Mapkbp1, Mapre3, Marchf10, Marchf11, Marchf3

Gene list: H3K4me3 ES-E14 mm9
